catenin-TCF7L2 complex (GO:0071664)
Homo sapiens, miEAA, GO Annotations indirect mature

microRNAs (76):
hsa-miR-1-5p, hsa-miR-106a-5p, hsa-miR-106b-5p, hsa-miR-1298-5p, hsa-miR-1305, hsa-miR-130a-3p, hsa-miR-130b-3p, hsa-miR-148b-3p, hsa-miR-155-3p, hsa-miR-17-5p, hsa-miR-193a-3p, hsa-miR-193b-3p, hsa-miR-200b-3p, hsa-miR-200c-3p, hsa-miR-204-5p, hsa-miR-20a-5p, hsa-miR-20b-5p, hsa-miR-211-5p, hsa-miR-217-5p, hsa-miR-26a-1-3p, hsa-miR-301a-3p, hsa-miR-301b-3p, hsa-miR-3117-3p, hsa-miR-3169, hsa-miR-3190-5p,
hsa-miR-32-3p, hsa-miR-324-5p, hsa-miR-3606-3p, hsa-miR-3613-3p, hsa-miR-3666, hsa-miR-3685, hsa-miR-371b-5p, hsa-miR-373-5p, hsa-miR-384, hsa-miR-3919, hsa-miR-3938, hsa-miR-421, hsa-miR-429, hsa-miR-4295, hsa-miR-4418, hsa-miR-4435, hsa-miR-454-3p, hsa-miR-4698, hsa-miR-4717-5p, hsa-miR-4753-5p, hsa-miR-4755-5p, hsa-miR-4759, hsa-miR-4793-3p, hsa-miR-485-3p, hsa-miR-5006-3p,
hsa-miR-505-3p, hsa-miR-509-3-5p, hsa-miR-509-5p, hsa-miR-513a-3p, hsa-miR-513c-3p, hsa-miR-5193, hsa-miR-519a-3p, hsa-miR-519b-3p, hsa-miR-519c-3p, hsa-miR-519d-3p, hsa-miR-526b-3p, hsa-miR-539-3p, hsa-miR-539-5p, hsa-miR-616-5p, hsa-miR-623, hsa-miR-651-5p, hsa-miR-6768-3p, hsa-miR-6807-3p, hsa-miR-6832-3p, hsa-miR-7159-5p, hsa-miR-8063, hsa-miR-8083, hsa-miR-8485, hsa-miR-891b, hsa-miR-892b,
hsa-miR-93-5p
